Organism: Homo sapiens
Source: Enrichr library lncHUB lncRNA Co-Expression
Set type: genes whose expression correlates most with the named gene across public RNA-seq samples
Resource: https://amp.pharm.mssm.edu/lnchub/

Genes (100):
- OR2A4 (olfactory receptor family 2 subfamily A member 4)
- ZNF808 (zinc finger protein 808)
- DOCK4 (dedicator of cytokinesis 4)
- PIAS2 (protein inhibitor of activated STAT 2)
- FAT4 (FAT atypical cadherin 4)
- WDPCP (WD repeat containing planar cell polarity effector)
- ZNF483 (zinc finger protein 483)
- KIAA0825 (KIAA0825)
- ZNF292 (zinc finger protein 292)
- TAS2R3 (taste 2 receptor member 3)
- DDI1 (DDI proteasomal shuttling factor 1)
- USP45 (ubiquitin specific peptidase 45)
- ANKRD36B (ankyrin repeat domain 36B)
- DNAH7 (dynein axonemal heavy chain 7)
- PURA (purine rich element binding protein A)
- TAS2R50 (taste 2 receptor member 50)
- PDK1 (pyruvate dehydrogenase kinase 1)
- VPS13A (vacuolar protein sorting 13 homolog A)
- ELOA2 (elongin A2)
- AGBL3 (AGBL carboxypeptidase 3)
- DYNC2H1 (dynein cytoplasmic 2 heavy chain 1)
- MON2 (MON2 regulator of endosome-to-Golgi trafficking)
- ALPK2 (alpha kinase 2)
- BDP1 (BDP1 general transcription factor IIIB subunit)
- ZNF460 (zinc finger protein 460)
- HAVCR1 (hepatitis A virus cellular receptor 1)
- TRIM13 (tripartite motif containing 13)
- SPATA31G1 (SPATA31 subfamily G member 1)
- MYOCOS (myocilin opposite strand)
- OR2T11 (olfactory receptor family 2 subfamily T member 11)
- USP17L2 (ubiquitin specific peptidase 17 like family member 2)
- ELOA3DP (elongin A3 family member D, pseudogene)
- LNPEP (leucyl and cystinyl aminopeptidase)
- ZNF484 (zinc finger protein 484)
- N4BP2L2 (NEDD4 binding protein 2 like 2)
- IL5 (interleukin 5)
- POU5F2 (POU domain class 5, transcription factor 2)
- CPLANE1 (ciliogenesis and planar polarity effector complex subunit 1)
- DNAH11 (dynein axonemal heavy chain 11)
- TAS2R20 (taste 2 receptor member 20)
- CCDC141 (coiled-coil domain containing 141)
- ZNF407 (zinc finger protein 407)
- KANSL1L (KAT8 regulatory NSL complex subunit 1 like)
- ZNF546 (zinc finger protein 546)
- SLC4A7 (solute carrier family 4 member 7)
- SREK1 (splicing regulatory glutamic acid and lysine rich protein 1)
- PLEKHA1 (pleckstrin homology domain containing A1)
- OR2T2 (olfactory receptor family 2 subfamily T member 2)
- BRWD1 (bromodomain and WD repeat domain containing 1)
- TAS2R13 (taste 2 receptor member 13)
- SYNE1 (spectrin repeat containing nuclear envelope protein 1)
- PRSS37 (serine protease 37)
- TAS2R46 (taste 2 receptor member 46)
- ELOA3BP (elongin A3 family member B, pseudogene)
- ALMS1 (ALMS1 centrosome and basal body associated protein)
- ATM (ATM serine/threonine kinase)
- OR2T35 (olfactory receptor family 2 subfamily T member 35 (gene/pseudogene))
- DGKH (diacylglycerol kinase eta)
- PKHD1 (PKHD1 ciliary IPT domain containing fibrocystin/polyductin)
- LRRC41 (leucine rich repeat containing 41)
- TAS2R19 (taste 2 receptor member 19)
- VPS13C (vacuolar protein sorting 13 homolog C)
- ADAM20 (ADAM metallopeptidase domain 20)
- MYO9A (myosin IXA)
- CHD9 (chromodomain helicase DNA binding protein 9)
- MBD5 (methyl-CpG binding domain protein 5)
- ZC3H6 (zinc finger CCCH-type containing 6)
- ELOA3P (elongin A3, pseudogene)
- SHPRH (SNF2 histone linker PHD RING helicase)
- PREX2 (phosphatidylinositol-3,4,5-trisphosphate dependent Rac exchange factor 2)
- TTLL2 (tubulin tyrosine ligase like 2)
- USP17L7 (ubiquitin specific peptidase 17 like family member 7)
- MTX3 (metaxin 3)
- RORA (RAR related orphan receptor A)
- CC2D2B (coiled-coil and C2 domain containing 2B)
- ZNF611 (zinc finger protein 611)
- INTU (inturned planar cell polarity protein)
- ANKRD36 (ankyrin repeat domain 36)
- ACTR3C (actin related protein 3C)
- TAS2R43 (taste 2 receptor member 43)
- TAS2R31 (taste 2 receptor member 31)
- SLFN12L (schlafen family member 12 like)
- ZBTB20 (zinc finger and BTB domain containing 20)
- STXBP4 (syntaxin binding protein 4)
- C11orf65 (chromosome 11 open reading frame 65)
- WDFY3 (WD repeat and FYVE domain containing 3)
- ZNF248 (zinc finger protein 248)
- CLK4 (CDC like kinase 4)
- EFCAB6 (EF-hand calcium binding domain 6)
- GLIPR1L1 (GLIPR1 like 1)
- SLC60A2 (solute carrier family 60 member 2)
- ZNF727 (zinc finger protein 727)
- TAS2R30 (taste 2 receptor member 30)
- TAS2R4 (taste 2 receptor member 4)
- CCDC7 (coiled-coil domain containing 7)
- ANKAR (ankyrin and armadillo repeat containing)
- BLTP1 (bridge-like lipid transfer protein family member 1)
- CTAGE9 (CTAGE family member 9)
- FSIP2 (fibrous sheath interacting protein 2)
- WDR74 (WD repeat domain 74)

Set: FGF14-AS1
